Gene list: MP_ABNORMAL_ANTIGEN_PRESENTATION_VIA_MHC_CLASS_I
Species: Mus musculus
Database: MSigDB 2026.2.Mm, Mammalian Phenotype Ontology
Description: anomaly in the process by which peptide, bound to major histocompatibility complex class I, is presented to lymphocytes at the surface of antigen presenting cells
Exact source: MP:0001836

Members (14):
- B2m (beta-2 microglobulin)
- Erap1 (endoplasmic reticulum aminopeptidase 1)
- Nup98 (nucleoporin 98)
- Prkdc (protein kinase, DNA activated, catalytic polypeptide)
- Psmb8 (proteasome (prosome, macropain) subunit, beta type 8 (large multifunctional peptidase 7))
- Psme2 (proteasome (prosome, macropain) activator subunit 2 (PA28 beta))
- Stat1 (signal transducer and activator of transcription 1)
- Stat2 (signal transducer and activator of transcription 2)
- Sting1 (stimulator of interferon response cGAMP interactor 1)
- Tap1 (transporter 1, ATP-binding cassette, sub-family B (MDR/TAP))
- Tap2 (transporter 2, ATP-binding cassette, sub-family B (MDR/TAP))
- Tapbp (TAP binding protein)
- Tpp2 (tripeptidyl peptidase II)
- Unc93b1 (unc-93 homolog B1, TLR signaling regulator)
